EFEMP2
Homo sapiens, Harmonizome dataset Pathway Commons Protein-Protein Interactions

EGF containing fibulin-like extracellular matrix protein 2. A large number of extracellular matrix proteins have been found to contain variations of the epidermal growth factor (EGF) domain and have been implicated in functions as diverse as blood coagulation, activation of complement and determination of cell fate during development. The protein encoded by this gene contains four EGF2 domains and six calcium-binding EGF2 domains. This gene is necessary for elastic fiber formation and connective tissue development. Defects in this gene are cause of an autosomal recessive cutis laxa syndrome. Alternatively spliced transcript variants have been identified for this gene. [provided by RefSeq, Jan 2011] (NCBI Entrez Gene Database, 30008)

Link: http://www.ncbi.nlm.nih.gov/gene/30008
Set type: interacting protein
Association: protein-protein associations from low-throughput or high-throughput protein-protein interaction data
Measurement: association by data aggregation

Genes (42):
- HOXA1 (homeobox A1)
- GFI1B (growth factor independent 1B transcriptional repressor)
- COL8A1 (collagen type VIII alpha 1 chain)
- DGCR6 (DiGeorge syndrome critical region gene 6)
- SGTA (small glutamine rich tetratricopeptide repeat co-chaperone alpha)
- ATXN1 (ataxin 1)
- RHPN1 (rhophilin Rho GTPase binding protein 1)
- CCNK (cyclin K)
- CCND3 (cyclin D3)
- AQP1 (aquaporin 1 (Colton blood group))
- NOS3 (nitric oxide synthase 3)
- ZNF263 (zinc finger protein 263)
- ZNF638 (zinc finger protein 638)
- ATN1 (atrophin 1)
- FAM107A (family with sequence similarity 107 member A)
- RERE (arginine-glutamic acid dipeptide repeats)
- FBN1 (fibrillin 1)
- RIBC2 (RIB43A domain with coiled-coils 2)
- BAG6 (BAG cochaperone 6)
- UBQLN1 (ubiquilin 1)
- CACNA1A (calcium voltage-gated channel subunit alpha1 A)
- NEDD4L (NEDD4 like E3 ubiquitin protein ligase)
- TP53 (tumor protein p53)
- RHOXF2 (Rhox homeobox family member 2)
- FAM124B (family with sequence similarity 124 member B)
- SGTB (small glutamine rich tetratricopeptide repeat co-chaperone beta)
- GLRX3 (glutaredoxin 3)
- ATXN7 (ataxin 7)
- FBLN5 (fibulin 5)
- PLSCR1 (phospholipid scramblase 1)
- LOX (lysyl oxidase)
- LINGO1 (leucine rich repeat and Ig domain containing 1)
- ZNF426 (zinc finger protein 426)
- IL16 (interleukin 16)
- PLSCR4 (phospholipid scramblase 4)
- ELN (elastin)
- GNPTG (N-acetylglucosamine-1-phosphate transferase subunit gamma)
- CATSPER1 (cation channel sperm associated 1)
- APEX2 (apurinic/apyrimidinic endodeoxyribonuclease 2)
- TCAF1 (TRPM8 channel associated factor 1)
- HHEX (hematopoietically expressed homeobox)
- UBQLN4 (ubiquilin 4)
